macrocephaly-autism syndrome
Saccharomyces cerevisiae S288C, Alliance of Genome Resources disease annotations

A syndrome characterized by macrocephaly, facial phenotypes including square outline with frontal bossing, 'dished-out' midface, biparietal narrowing, and long philtrum, developmental delay and autism that has material basis in heterozygous mutation in the PTEN gene on chromosome 10q23.

Identifier: DOID:0060867
Synonyms: autism spectrum disorder (ASD) with macrocephaly; autism spectrum disorder and macrocephaly; macrocephaly-intellectual disability-autism syndrome
Parent terms: is a autosomal dominant disease; is a autistic disorder; is a syndrome; is a Facies; is a Macrocephaly
Evidence codes: IEA electronic annotation

Associated genes (1):
- TEP1 (putative phosphatidylinositol-3,4,5-trisphosphate 3-phosphatase): implicated via orthology, IEA based on PTEN (Hsa), Pten (Mmu); IEA based on PTEN (Hsa)
